# positive regulation of NK T cell differentiation

Organism: Homo sapiens
Source: Gene Ontology annotations
Aspect: biological process
Evidence codes: IEA electronic annotation; ISS sequence or structural similarity

Any process that activates or increases the frequency, rate or extent of natural killer T cell differentiation.

Genes annotated directly (2):
- ZBTB16 (zinc finger and BTB domain containing 16): involved in, IEA
- TGFBR2 (transforming growth factor beta receptor 2): involved in, ISS

Identifier: GO:0051138
Synonyms: positive regulation of natural killer T cell differentiation; positive regulation of natural T cell differentiation; positive regulation of NK T lymphocyte differentiation; positive regulation of NK T-cell differentiation; positive regulation of NK T-lymphocyte differentiation; positive regulation of NKT cell differentiation
Parent terms: is a positive regulation of alpha-beta T cell differentiation; is a regulation of NK T cell differentiation
Regulates: positively regulates NK T cell differentiation
